non-syndromic X-linked intellectual disability 50
Drosophila melanogaster, Alliance of Genome Resources disease annotations

A non-syndromic X-linked intellectual disability characterized by moderate intellectual disability that has material basis in mutation in a region on chromosome Xp11.3-p11.21.

Identifier: DOID:0112029
Synonyms: INTELLECTUAL DISABILITY, X-LINKED 50; MRX50; XLID50; X-linked intellectual developmental disorder 50; X-linked mental retardation 50
Parent terms: is a non-syndromic X-linked intellectual disability
Evidence codes: IEA electronic annotation

Associated genes (2):
- Syn (Synapsin): implicated via orthology, IEA based on SYN1 (Hsa)
- HUWE1 (HECT, UBA and WWE domain containing E3 ubiquitin protein ligase 1): implicated via orthology, IEA based on TOM1 (Sce)
